Organism: Homo sapiens
Source: BloodGen3 blood transcription modules
Method: co-expression across 16 blood transcriptome conditions

Genes (17):
PI4KAP1, PAG1, NFAT5, AMD1, SF1, GNAQ, LOC644931, AP1G1, PDIA3P1, KMT2C, HS.397465, HS.544145, DHX9, DDX17, SNX1, CDK5RAP3, ALDOB

Module: M15.107
Module aggregate: A15
